Organism: Homo sapiens
Source: Gene Ontology annotations
Aspect: cellular component
Evidence codes: TAS traceable author statement

Genes annotated directly: located in, TAS (55):
ALDOA ALDOC ARMC8 ASAH1 B2M CAMP CANT1 CDA CFP CHIT1 CNN2 CRISP3 CST3 CSTB CTSD CTSH CTSS CXCL1 CYFIP1 DBNL FLG2 FOLR3 FTH1 GGH GOLGA7
GSDMD HBB HP IDH1 ILF2 LRG1 LTA4H LTF LYZ MMP8 MMP9 NIT2 OLFM4 ORM1 OSCAR PGLYRP1 PGM1 PPBP PRG3 PRSS3 PTPN6 PTX3 QPCT QSOX1 SPTAN1
TCN1 TIMP2 TMT1A TNFAIP6 YPEL5

GO term: tertiary granule lumen
Any membrane-enclosed lumen that is part of a tertiary granule.
Identifier: GO:1904724
Synonyms: membrane-enclosed lumen of gelatinase granule; membrane-enclosed lumen of tertiary granule; tertiary granule membrane-enclosed lumen
Parent terms: is a intracellular organelle lumen; part of tertiary granule
